microRNA set: PKLR
Species: Homo sapiens
Database: miEAA, miRTarBase mature

microRNAs (1):
hsa-miR-338-3p
